# TG(18:4(6Z,9Z,12Z,15Z)/18:2(9Z,12Z)/18:4(6Z,9Z,12Z,15Z))

Organism: Homo sapiens
Source: Harmonizome dataset HMDB Metabolites of Enzymes
Set type: metabolite
Association: protein-metabolite associations by manual literature curation
Measurement: association by literature curation

Genes (34):
- APOA1 (apolipoprotein A1)
- APOA4 (apolipoprotein A4)
- APOA5 (apolipoprotein A5)
- APOB (apolipoprotein B)
- APOC3 (apolipoprotein C3)
- APOE (apolipoprotein E)
- CD36 (CD36 molecule (CD36 blood group))
- CEL (carboxyl ester lipase)
- CES1 (carboxylesterase 1)
- CETP (cholesteryl ester transfer protein)
- CPT1A (carnitine palmitoyltransferase 1A)
- CPT1B (carnitine palmitoyltransferase 1B)
- CPT2 (carnitine palmitoyltransferase 2)
- DGAT1 (diacylglycerol O-acyltransferase 1)
- DGAT2 (diacylglycerol O-acyltransferase 2)
- LIPA (lipase A, lysosomal acid type)
- LIPC (lipase C, hepatic type)
- LIPE (lipase E, hormone sensitive type)
- LIPF (lipase F, gastric type)
- LIPG (lipase G, endothelial type)
- LPL (lipoprotein lipase)
- MGLL (monoglyceride lipase)
- MOGAT1 (monoacylglycerol O-acyltransferase 1)
- MOGAT2 (monoacylglycerol O-acyltransferase 2)
- MOGAT3 (monoacylglycerol O-acyltransferase 3)
- MTTP (microsomal triglyceride transfer protein)
- P4HB (prolyl 4-hydroxylase subunit beta)
- PLB1 (phospholipase B1)
- PNLIP (pancreatic lipase)
- PNLIPRP1 (pancreatic lipase related protein 1)
- PNLIPRP2 (pancreatic lipase related protein 2 (gene/pseudogene))
- PNPLA3 (patatin like domain 3, 1-acylglycerol-3-phosphate O-acyltransferase)
- PNPLA4 (patatin like domain 4, phospholipase and triacylglycerol lipase)
- SLC27A1 (solute carrier family 27 member 1)

Link: http://www.hmdb.ca/metabolites/HMDB55447
